Gene set: TG(18:0/20:4(5Z,8Z,11Z,14Z)/24:1(15Z))
Species: Homo sapiens
Database: Harmonizome dataset HMDB Metabolites of Enzymes
Link: http://www.hmdb.ca/metabolites/HMDB45192
Set type: metabolite
Association: protein-metabolite associations by manual literature curation
Measurement: association by literature curation

Genes (34):
APOA1 APOA4 APOA5 APOB APOC3 APOE CD36 CEL CES1 CETP CPT1A CPT1B CPT2 DGAT1 DGAT2 LIPA LIPC LIPE LIPF LIPG LPL MGLL MOGAT1 MOGAT2 MOGAT3
MTTP P4HB PLB1 PNLIP PNLIPRP1 PNLIPRP2 PNPLA3 PNPLA4 SLC27A1
